alpha-amino acid metabolic process
Homo sapiens, Harmonizome dataset GO Biological Process Annotations 2015

The chemical reactions and pathways involving an alpha-amino acid. (Gene Ontology, GO_1901605)

Link: http://amigo.geneontology.org/amigo/term/GO:1901605
Set type: biological process

Genes (205):
AADAT, AASS, ACAD8, ACMSD, ADI1, ADSS1, ADSS2, AFMID, AGMAT, AGXT, AGXT2, AHCY, ALDH18A1, ALDH1L1, ALDH1L2, ALDH4A1, ALDH5A1, ALDH6A1, ALDH7A1, AMDHD1, AMT, APIP, ARG1, ARG2, ART4,
ASL, ASNS, ASNSD1, ASPA, ASPG, ASRGL1, ASS1, ATIC, ATP7A, AUH, AZIN2, BAAT, BCAT2, BHMT, BHMT2, CAD, CARNS1, CDO1, CKB, CKM, CKMT2, CPS1, CTH, CTPS1, CTPS2,
DAO, DCT, DDAH1, DDAH2, DDO, DHFR, DHFR2, DLD, DLST, DMGDH, DNMT3A, DNMT3B, DPEP1, DTD1, DTD2, EGLN1, EGLN2, EGLN3, EIF2B1, EIF2B2, EIF2B4, ENOPH1, ERO1A, ERO1B, FAH,
FOLH1, FOLR1, FPGS, FTCD, GAD1, GAD2, GAMT, GART, GATM, GCAT, GCDH, GCH1, GCLC, GCLM, GCSH, GFPT1, GFPT2, GGH, GGT1, GHR, GLDC, GLS, GLS2, GLUD1, GLUD2,
GLUL, GLYAT, GMPS, GNMT, GOT1, GOT2, GPT, GPT2, GSTZ1, HAAO, HAL, HDC, HGD, HIBADH, HIBCH, HMGCL, HNF4A, HOGA1, HPD, HTT, IDO1, IDO2, IVD, KMO, KYAT1,
KYAT3, KYNU, LGSN, MCCC1, MCCC2, MECP2, MMUT, MRI1, MSRA, MTAP, MTHFD1, MTHFD1L, MTHFD2, MTHFD2L, MTHFR, MTR, MTRR, NAGS, NFS1, NIT2, NOS1, NOS2, NOS3, NOX4, NOXRED1,
OAT, OCLN, ODC1, OGDH, OTC, P4HA1, P4HA2, P4HB, PADI1, PADI2, PADI3, PADI4, PADI6, PAH, PCBD1, PFAS, PHGDH, PIPOX, PLOD1, PLPBP, PPAT, PRDX4, PRODH, PRODH2, PSAT1,
PSPH, PYCR1, PYCR2, PYCR3, QDPR, SDS, SDSL, SEPHS2, SHMT1, SHMT2, SIRT4, SLC19A1, SLC1A3, SLC25A21, SLC25A32, SLC46A1, SLC6A8, SMS, SPR, SRR, STAT5A, STAT5B, TAT, TDO2, TH,
THNSL1, THNSL2, TYMS, TYR, UROC1
